# papillary ependymoma

Organism: Homo sapiens
Source: Harmonizome dataset DISEASES Text-mining Gene-Disease Association Evidence Scores
Set type: disease
Association: gene-disease associations from automated text-mining of biomedical literature
Measurement: association by text-mining

Genes (12):
GFAP, SYP, ENO2, TTR, MAP4, RBFOX3, KRT18, SAG, MAP2, CHGA, MAPT, CD68
